Organism: Gallus gallus
Source: miEAA, KEGG mature

microRNAs (1):
- gga-miR-130a-3p

microRNA set: GnRH signaling pathway
